microRNA set: Circ 0004771
Species: Homo sapiens
Database: miEAA, NPInter mature

microRNAs (1):
- hsa-miR-149-3p
